Disease: Troyer syndrome
Species: Rattus norvegicus
Database: Alliance of Genome Resources disease annotations
Description: A hereditary spastic paraplegia that is characterized by spasticity of the leg muscles, progressive muscle weakness, paraplegia, muscle wasting in the hands and feet (distal amyotrophy), small stature, developmental delay, learning disorders, speech difficulties (dysarthria), and mood swings, and has material basis in a mutation of the SPG20 gene.
Identifier: DOID:0050886
Synonyms: autosomal recessive spastic paraplegia 20; autosomal recessive spastic paraplegia Troyer type; autosomal recessive spastic paraplegia type 20; childhood-onset spastic paraparesis with distal muscle wasting; Cross-McKusick syndrome; hereditary spastic paraplegia 20
Parent terms: is a autosomal recessive disease; is a hereditary spastic paraplegia
Evidence codes: IEA electronic annotation

Associated genes (1):
- Spart (spartin): implicated via orthology, IEA based on SPART (Hsa), Spart (Mmu), spartin (Dme)
